microRNA set: EXTL3
Species: Homo sapiens
Database: miEAA, miRTarBase mature

microRNAs (58):
- hsa-miR-101-3p
- hsa-miR-10a-5p
- hsa-miR-10b-5p
- hsa-miR-125b-5p
- hsa-miR-1273h-5p
- hsa-miR-1276
- hsa-miR-1323
- hsa-miR-134-3p
- hsa-miR-141-5p
- hsa-miR-199a-5p
- hsa-miR-199b-5p
- hsa-miR-2276-5p
- hsa-miR-30b-3p
- hsa-miR-30c-1-3p
- hsa-miR-30c-2-3p
- hsa-miR-335-5p
- hsa-miR-3689a-3p
- hsa-miR-3689b-3p
- hsa-miR-3689c
- hsa-miR-4300
- hsa-miR-4302
- hsa-miR-4315
- hsa-miR-4469
- hsa-miR-4474-3p
- hsa-miR-4645-5p
- hsa-miR-4673
- hsa-miR-4691-5p
- hsa-miR-4793-5p
- hsa-miR-500a-5p
- hsa-miR-505-5p
- hsa-miR-513c-5p
- hsa-miR-514b-5p
- hsa-miR-5196-3p
- hsa-miR-548o-3p
- hsa-miR-5591-5p
- hsa-miR-6090
- hsa-miR-617
- hsa-miR-642a-5p
- hsa-miR-644a
- hsa-miR-6505-3p
- hsa-miR-6726-5p
- hsa-miR-6728-3p
- hsa-miR-6749-3p
- hsa-miR-6779-5p
- hsa-miR-6780a-5p
- hsa-miR-6788-5p
- hsa-miR-6789-3p
- hsa-miR-6792-3p
- hsa-miR-6827-5p
- hsa-miR-6828-3p
- hsa-miR-6847-3p
- hsa-miR-6870-3p
- hsa-miR-6892-3p
- hsa-miR-7114-5p
- hsa-miR-767-3p
- hsa-miR-887-5p
- hsa-miR-920
- hsa-miR-99a-5p
